palmitoyltransferase
Homo sapiens, Harmonizome dataset GeneRIF Biological Term Annotations

Set type: biological term
Association: gene-biological term associations from literature-supported statements describing functions of genes
Measurement: association by literature curation

Genes (22):
PNPLA2, ORMDL1, ZDHHC2, CLIP3, GOLGA7, PARD3, ZDHHC17, ZDHHC9, ASAH2, ORMDL2, CPT2, CPT1B, CPT1C, PPARA, INSR, SPTLC1, RGS7, SPTLC3, ORMDL3, LEPR, SPTLC2, CPT1A
